# ZNF239 (zinc finger protein 239)

Organism: Homo sapiens
Source: TransmiR v3, ChIP-seq

Level 1: binding at a predicted promoter (12):
hsa-mir-4773-2 hsa-mir-8089 hsa-mir-6741 hsa-mir-885 hsa-mir-6071 hsa-mir-3978 hsa-mir-6753 hsa-mir-4531 hsa-mir-12136 hsa-mir-6730 hsa-mir-6846 hsa-mir-652

Level 2: binding at a promoter supported by high-throughput data (1):
- hsa-mir-6866
